Disease: Decreased patellar reflex
Species: Homo sapiens
Database: DisGeNET, all sources
UMLS: C3277184
Class: Finding

Score 0.1 to 0.3 (8):
- DYNC1H1 (dynein cytoplasmic 1 heavy chain 1)
- HADHA (hydroxyacyl-CoA dehydrogenase trifunctional multienzyme complex subunit alpha)
- HADHB (hydroxyacyl-CoA dehydrogenase trifunctional multienzyme complex subunit beta)
- MYH7 (myosin heavy chain 7)
- TTN (titin)
- FBLN5 (fibulin 5)
- LDB3 (LIM domain binding 3)
- TTN-AS1 (TTN antisense RNA 1)
